# Decreased light- and dark-adapted electroretinogram amplitude

Organism: Homo sapiens
Source: Human Phenotype Ontology gene annotations

Decreased amplitude of eletrical response upon electroretinography.

Genes with this phenotype in their diseases (15):
- LRAT (lecithin retinol acyltransferase): Leber congenital amaurosis 14 (OMIM:613341)
- BEST1 (bestrophin 1): autosomal recessive bestrophinopathy (OMIM:611809)
- LARGE1 (LARGE xylosyl- and glucuronyltransferase 1): muscular dystrophy-dystroglycanopathy type B6 (OMIM:608840, 1/1)
- GUCY2D (guanylate cyclase 2D, retinal): Leber congenital amaurosis 1 (OMIM:204000)
- MCOLN1 (mucolipin TRP cation channel 1): mucolipidosis type IV (OMIM:252650)
- IDH3B (isocitrate dehydrogenase (NAD(+)) 3 non-catalytic subunit beta): retinitis pigmentosa 46 (OMIM:612572, 2/2)
- POMGNT1 (protein O-linked mannose N-acetylglucosaminyltransferase 1 (beta 1,2-)): muscular dystrophy-dystroglycanopathy (congenital with brain and eye anomalies), type A3 (OMIM:253280)
- PPT1 (palmitoyl-protein thioesterase 1): neuronal ceroid lipofuscinosis 1 (OMIM:256730)
- RHO (rhodopsin): congenital stationary night blindness autosomal dominant 1 (OMIM:610445)
- USP45 (ubiquitin specific peptidase 45): Leber congenital amaurosis 19 (OMIM:618513)
- RGR (retinal G protein coupled receptor): retinitis pigmentosa 44 (OMIM:613769)
- SAG (S-antigen visual arrestin): retinitis pigmentosa 47 (OMIM:613758)
- ACOX1 (acyl-CoA oxidase 1): peroxisomal acyl-CoA oxidase deficiency (OMIM:264470)
- CYP4V2 (cytochrome P450 family 4 subfamily V member 2): Bietti crystalline dystrophy (ORPHA:41751, frequent)
- ALG3 (ALG3 alpha-1,3- mannosyltransferase): ALG3-congenital disorder of glycosylation (OMIM:601110)

Identifier: HP:0000654
Synonyms: Decreased amplitudes on flash visual electroretinogram; Decreased electroretinogram; Decreased electroretinogram amplitude; Decreased electroretinogram response; Decreased ERG amplitude; Flattened or absent electroretinogram
Parent terms: is a Abnormal light- and dark-adapted electroretinogram
